Organism: Mus musculus
Source: miEAA, miRBase Seed family mature

microRNAs (1):
mmu-miR-7654-3p

microRNA set: GAGCGGG
